# endolysosome membrane

Organism: Gallus gallus
Source: Gene Ontology annotations
Aspect: cellular component
Evidence codes: IEA electronic annotation

The lipid bilayer surrounding an endolysosome. An endolysosome is a transient hybrid organelle formed by fusion of a late endosome with a lysosome.

Genes annotated directly (1):
- TMEM173 (transmembrane protein 173): is active in, IEA

Genes annotated directly: located in, IEA (4):
ABCB6, SLC15A4, TASL, TPCN2

Identifier: GO:0036020
Synonyms: endolysosomal membrane
Parent terms: is a lysosomal membrane; is a endosome membrane; part of endolysosome
